# Lung_Chitale09_105genes

Organism: Homo sapiens
Source: GeneSigDB
Tissue: Lung
Study organism: Human
Platform: affy_U133A
Source paper: PMID 19525976, SuppTable5c1

Supplementary Table 5c. Expression profiles of p53

Genes (90):
- ABCF2 (ATP binding cassette subfamily F member 2)
- ACLY (ATP citrate lyase)
- ACP1 (acid phosphatase 1)
- AIMP1 (aminoacyl tRNA synthetase complex interacting multifunctional protein 1)
- AMT (aminomethyltransferase)
- BTG2 (BTG anti-proliferation factor 2)
- C8orf33 (chromosome 8 open reading frame 33)
- CALU (calumenin)
- CAPN3 (calpain 3)
- CCDC86 (coiled-coil domain containing 86)
- CCND2 (cyclin D2)
- CCNE2 (cyclin E2)
- CCNF (cyclin F)
- CCZ1B (CCZ1B vacuolar protein trafficking and biogenesis associated)
- CDC5L (cell division cycle 5 like)
- CDK16 (cyclin dependent kinase 16)
- CELF2 (CUGBP Elav-like family member 2)
- CENPA (centromere protein A)
- CENPF (centromere protein F)
- CKS1B (CDC28 protein kinase regulatory subunit 1B)
- DEPDC1 (DEP domain containing 1)
- DR1 (down-regulator of transcription 1)
- DSN1 (DSN1 component of MIS12 kinetochore complex)
- DTYMK (deoxythymidylate kinase)
- DUS4L (dihydrouridine synthase 4 like)
- FIRRM (FIGNL1 interacting regulator of recombination and mitosis)
- FOXA1 (forkhead box A1)
- FTSJ1 (FtsJ RNA 2'-O-methyltransferase 1)
- FUBP1 (far upstream element binding protein 1)
- GNAS (GNAS complex locus)
- GPD2 (glycerol-3-phosphate dehydrogenase 2)
- H2AX (H2A.X variant histone)
- H2AZ2 (H2A.Z variant histone 2)
- ILF2 (interleukin enhancer binding factor 2)
- KAT2B (lysine acetyltransferase 2B)
- KB-1592A4.15
- KCND3 (potassium voltage-gated channel subfamily D member 3)
- KIF4A (kinesin family member 4A)
- KPNA1 (karyopherin subunit alpha 1)
- LAMP3 (lysosome associated membrane protein 3)
- MAIP1 (matrix AAA peptidase interacting protein 1)
- MCM2 (minichromosome maintenance complex component 2)
- MFN1 (mitofusin 1)
- MRPL9 (mitochondrial ribosomal protein L9)
- MRPS17 (mitochondrial ribosomal protein S17)
- MTX1 (metaxin 1)
- NAALADL1 (N-acetylated alpha-linked acidic dipeptidase like 1)
- NABP2 (nucleic acid binding protein 2)
- NDC80 (NDC80 kinetochore complex component)
- NDUFS1 (NADH:ubiquinone oxidoreductase core subunit S1)
- NEK2 (NIMA related kinase 2)
- NUDT1 (nudix hydrolase 1)
- NUP205 (nucleoporin 205)
- PDAP1 (PDGFA associated protein 1)
- PIGT (phosphatidylinositol glycan anchor biosynthesis class T)
- PIMREG (PICALM interacting mitotic regulator)
- PLK1 (polo like kinase 1)
- PLPP3 (phospholipid phosphatase 3)
- POLD2 (DNA polymerase delta 2, accessory subunit)
- POLR3C (RNA polymerase III subunit C)
- POM121 (POM121 transmembrane nucleoporin)
- PPIA (peptidylprolyl isomerase A)
- PSMA7 (proteasome 20S subunit alpha 7)
- PSMB5 (proteasome 20S subunit beta 5)
- PSMD1 (proteasome 26S subunit, non-ATPase 1)
- PTBP1 (polypyrimidine tract binding protein 1)
- PTPRM (protein tyrosine phosphatase receptor type M)
- RBM12 (RNA binding motif protein 12)
- RBM28 (RNA binding motif protein 28)
- RFC2 (replication factor C subunit 2)
- RHEB (Ras homolog, mTORC1 binding)
- RHEX (regulator of hemoglobinization and erythroid cell expansion)
- RIT1 (Ras like without CAAX 1)
- RLF (RLF zinc finger)
- RNASEH1 (ribonuclease H1)
- SAT1 (spermidine/spermine N1-acetyltransferase 1)
- SCFD1 (sec1 family domain containing 1)
- SHFL (shiftless antiviral inhibitor of ribosomal frameshifting)
- SLC35A2 (solute carrier family 35 member A2)
- SLIT3 (slit guidance ligand 3)
- STAU1 (staufen double-stranded RNA binding protein 1)
- TGFBR3 (transforming growth factor beta receptor 3)
- TNPO3 (transportin 3)
- TTC23 (tetratricopeptide repeat domain 23)
- TUBA1A (tubulin alpha 1a)
- TUBB (tubulin beta class I)
- TUBG1 (tubulin gamma 1)
- UBE2B (ubiquitin conjugating enzyme E2 B)
- UBE2H (ubiquitin conjugating enzyme E2 H)
- YKT6 (YKT6 vesicular SNARE protein)
